regulation of collagen fibril organization
Homo sapiens, Harmonizome dataset GO Biological Process Annotations 2023

Link: http://amigo.geneontology.org/amigo/term/GO_1904026
Set type: biological process
Association: gene-biological process associations from curated gene annotations
Measurement: association by literature curation

Genes (7):
AEBP1, CHADL, COLGALT1, EFEMP2, EMILIN1, RB1, TNXB
